p53-binding protein Mdm4 (MDM4)
Therapeutic Target Database, clinical trial target

Gene: MDM4
Synonyms: Protein Mdmx; Mdm2-like p53-binding protein; Double minute 4 protein
Class: MDM2/MDM4 family
Function: Inhibits p53/TP53- and TP73/p73-mediated cell cycle arrest and apoptosis by binding its transcriptional activation domain. Inhibits degradation of MDM2. Can reverse MDM2-targeted degradation of TP53 while maintaining suppression of TP53 transactivation and apoptotic functions.

Drugs by highest clinical status
Phase 2: ALRN-6924 (inhibitor)
Preclinical: NSC-207895
